# increased circulating zinc level

Organism: Mus musculus
Source: Mouse Genome Informatics, Mammalian Phenotype annotations of single-gene genotypes

greater than the normal concentration of zinc in the blood

Genes whose perturbation gives this phenotype (1):
- Slc39a8 (solute carrier family 39 (metal ion transporter), member 8): Slc39a8<em1Xijl>/Slc39a8<em1Xijl> PMID:36056013

Identifier: MP:0031173
Synonyms: elevated circulating zinc level
Parent terms: is a increased zinc level; is a abnormal circulating zinc level
